Organism: Homo sapiens
Source: Harmonizome dataset BioGPS Human Cell Type and Tissue Gene Expression Profiles
Set type: cell type or tissue
Association: gene-cell type or tissue associations by differential expression of gene across cell types and tissues
Measurement: gene expression by microarray

High expression (548):
FOXD2 OR12D2 OR10H3 NPHS1 GFRA4 LRAT NOX5 CAMK1D LRRC8E RPS6KA4 IL25 OTOR PDCD1 ACAD10 MTCL2 LRFN1 ZNF787 ZBP1 NPHP1 HSF4 GAB1 ARSD MYCNOS CDX2 OR6B3
PCDHAC1 IL6 CADPS CCN4 TUBG2 PTPRT SLC28A3 SPEF1 DRD1 CLSPN PDYN DCAF4 ICAM5 TAC3 PDE1B FAM110D OR2F1 KLF15 DGKB GCKR TACR3 NKX2-5 RUNX2 EFCC1 CHIA
NLGN3 ADRA1D SULT2B1 MED31 CRYBB1 HOXC4 PADI3 KRT83 HPGDS TACR1 KRTAP1-1 KYAT1 INO80D HOXC11 SIM1 UBQLN4 CACNG5 ZNF550 IFT46 TMEM59L ADGRB1 GNRH2 KRTAP5-9 CEP152 IL23A
ZMYM3 FAM106A ARSF MEP1B GFOD2 TSR2 TUBGCP4 GK3 ARPP21 CCDC134 SV2C CHST5 BRS3 BATF3 RFPL2 MYOG PENK ANO3 SLITRK3 QPCTL GPR88 HPCA CAMKV LAMP5 CXCL3
CLCN1 CALY RORC FBP2 ALOX15 CD40LG ERCC8 TPPP ROBO4 ACKR5 TNS4 ARHGEF16 PCDHB17P B3GNT4 KANK3 PSKH1 HEY2 FURIN PTH1R CROCCP3 CEMP1 RPS6KA6 MTMR7 SH2B1 CBLIF
GSK3A MTOR GPR22 PIK3R2 ESRRA IPPK MLF2 ABCA11P RAB3A ZNF544 STYK1 PRMT8 PTPRU KLHL17 ZSWIM1 DGCR5 TNPO2 MUC3B HRH3 RARG CYP2A6 PDE4C ALOX12P2 GBX1 SLC16A10
CACNB4 EPYC OSGIN1 ATOH1 SMAD9 PPP1R1B MTHFS ADGRF1 PRKCB MUC3A UGT2B17 ASIC3 CDH22 CYP4F11 SSTR4 NOVA2 ZNF831 KCNIP2 FAAP24 CLEC4M DLEC1 PCP4 NOL10 OPRM1 ABCC6
SLC7A4 CCL16 RIN1 CSF3 ESRRG RND1 DIS3 ITIH2 KIAA0319 FPR3 EXTL3 DIO3 GSTCD LIN7B SLC22A2 KDM4A NFATC4 CHRM5 PTPN11 RHO UBE2NL HIPK2 SDAD1 TMSB15B MT3
HSPA12A ZNF14 MIR622 MEX3D MEF2D FLJ11710 TBX22 P2RY6 NAT8 CBX6 PDE1C CSF1 ACYP2 EVI5L NGF AEN DMTN MTMR8 ROR2 RNF122 C5 TCP10L3 SOCS3 GIPR ZFHX4
KIAA0930 GPR6 C1orf56 GRM8 UPK1B CCL2 GRPR TAMALIN ARHGEF17 NNAT MAST3 SLC25A40 SLC18A1 ARHGEF28 OCLM CYP46A1 SLC22A14 BDKRB2 THY1 GRM6 ANKRD55 DPF1 TNFSF15 PSORS1C2 ANK2
C6orf47 FAM43B NEUROG1 LACRT TDO2 SEMA6D APOL6 GLI1 GRIN2A SLC67A2 STAC CSNK1E GRIN1 CCDC85B DNAJB5 AGAP2 SSTR3 PHKA2 CNTNAP1 SIRT2 ADAM23 THAP1 CNKSR2 DMWD CROCC
CLOCK CDH6 RBFOX1 TAGLN3 TRIM44 SETD6 NALF1 MOB3B DPY19L1 SLC39A11 GJC2 CD1A NTF3 MAPK8IP2 PPP3CA UCP3 ARPP19 XKR8 MZT2B CXCL13 SLC38A12 SRCIN1 WNT10B SEPTIN7 ITPKA
SIX3 PNMA2 LMTK1 SIPA1L1 CEP41 CAMK2B SAMD14 PUS7L CYP2W1 ZNF174 BCL9 NYX ABITRAM GRIA1 CCL25 OR1F1 DUSP26 DLX2 NOS1 BMAL1 SMOX BRD7P3 HOXC5 PAK3 CNP
F11 HIGD1B NR5A1 GLI3 EXD3 ETNPPL SOX13 ARHGEF9 GPR162 ZNF646 NRP2 ACTL8 SSUH2 ADCYAP1 ANK3 LSM14B NCDN SLC3A1 FBXO24 GID4 PSG7 DUSP8 TBX4 CD82 ZDHHC11
BICDL1 RNLS PRODH PLAU CRTC1 ELAVL3 TNFSF4 CXCL8 CABP5 ARNT2 CYP2A13 ANKRD26 OCIAD1 NPPA PRRX2 SOX21 ZNF749 GNAQ FKBP8 SP3P ZG16 PHYHIP TULP4 GPRASP3 CACNG4
SNAP25 BAHD1 MLH3 DNM1 APOBEC2 OR2H2 BARX1 FRMPD4 GFOD1 CNPY4 NXPH1 NOX4 GUSBP15 RBM4 PIWIL1 NCOR2 ADAM11 ZNF574 B3GNT3 CSTPP1 PDE7B RNASEH2B KIR3DX1 RRP1 IL3RA
LOC113230 MPRIP RUSC2 JCAD OR1D2 TRBV10-2 MGAT3 ZNF428 ITPKC SH2D4A FAR2 VSNL1 TGM6 TSPAN10 ZNF106 SCAMP5 CALM1 MYO5A ASIC1 ATP10B CLTC BEND5 PSD CARTPT ZNF76
SERGEF ELK1 CCL13 TLN2 ZNF552 OVGP1 SOX2 TRPC4AP CFAP410 CENPI CHN1 MADCAM1 CHRNA6 PCDHB12 BBC3 APLP1 VIPR2 PLCB1 ERMN GRIA2 MILR1 CPLX2 RIC8B MLXIPL MDH1
PCDH9 LOC441204 GDF3 ARMC7 IQSEC2 TG CSRNP3 ACTL7A SNPH RAB23 DCTN1 TRIM11 GAD2 PRDM11 SLC36A3 POU3F1 SULT4A1 NRGN KALRN KCNC4 SLC30A4 INKA2 H2AC15 LINC00652 H2AC21
ASB1 PTPRN DYNC1H1 KCNAB1 APOL1 DVL2 DSCC1 MBP GRIK5 TAF1 ATP6V1E1 KIAA0513 SLC4A8 NEIL1 CALM2 COXFA4 RGS14 GFRA2 FNDC8 ERG DLG4 ETV4 MOBP BAIAP3 TBX6
SPTB CAMK1G ADAP1 INA SLC1A2 BRME1 TMPRSS6 MPPED1 KIF17 GIT1 SLC15A2 FAM171A1 HAPLN2 EPS8L1 SPTBN4 ILRUN GHRHR UGT2B15 KCNS1 PLXNB3 ARMC5 EIF4A2 TOMM40 FBRS AP1S1
TLCD3B MERTK ASIC4 PPM1E BBOF1 EDC3 FXYD7 BTNL9 VPS39 OASL CNGB1 MAP10 PGAP4 SLC35E1 FRRS1L WDR5B TMEM130 APOC4 HMX1 CATSPERZ CCKBR SLC68A1 BEST1

Low expression (233):
COA4, MRPL53, SNRPG, SSNA1, SDF2, SMG9, CRLF3, THAP12, LAP3, TXNDC15, GLB1, PDIA3, C5orf15, MKNK2, KRTCAP2, MYL12B, TLN1, YTHDF2, CARS2, CCS, SNRPD3, PPM1G, TMEM248, SEC11A, ALAS2,
DDOST, ESD, QRICH1, EIF3D, CMC4, SACM1L, YBX1, WHR1, ACAD9, IMPDH2, SHC1, HARS2, ZNF706, MRPS14, RNF113A, SEC24C, TMEM258, RAB10, DYNLT1, RAF1, LTA4H, SEC13, KIAA1654, IKBKB, ISOC2,
RER1, PIGT, ADNP, TMED2, RHOA, CAPZA1, NOS2, SEC16A, DDIT4, TRA2B, PRPF31, TEX264, RAB5IF, QARS, ZFAND6, DGUOK, HGS, H3-4, SUMO4, SCN8A, RAP1B, HNRNPH1, ENO3, TM9SF2, ATRAID,
GOLPH3, ETFA, HMG20A, CNBP, SELENOF, MED16, AGO3, NFYC, ASCL3, LSM5, FAM234A, RNF20, HNRNPUL1, PHF11, UBE2G2, TUFM, SNRPD1, WASF2, OSBPL9, SPTLC1, DAD1, CHST7, ADAM10, GID8, CDC42,
GSTK1, HTR3B, TYK2, LSM2, PRM2, PTGES3, IDH1, RPL8, CTSA, LANCL2, XPOT, HINT2, UBE2A, RPLP0, EXOSC7, LMF2, CDV3, TAX1BP3, BTG1, CENPE, RPS15A, ZNF239, TRIM66, THAP7, CSH2,
POLR2J, UTP18, TMEM230, FAM90A1, RPL39, HCN4, RRH, TSNAX, KDELR2, IL13RA2, EIF2B1, PCMTD2, GYG1, LSM14A, MAPK1IP1L, PDIA6, ITGB1, MYL4, ATP6V0E1, COPB1, FAM156A, TESMIN, CD164, KARS1, ARF6,
FUT1, KCNJ10, RPN2, TMEM14B, SLC35A4, SSR4, CDK5RAP1, MANF, TAS2R16, TIMMDC1, SERP1, PIGL, TRAPPC4, TPO, POLR3D, NAGK, HEBP2, TTC23, PSMD9, CLDN11, RPS9, CYP1A1, ID3, NUP62, HSPA4,
CAPZB, CCT6A, BCL2L13, SH3GLB1, TMED10, ERMARD, CDC34, PTTG1IP, PIGP, BLK, OR2B2, PPP1R14D, U2AF1, ABCF1, NPY6RP, LEPROT, ECH1, IVNS1ABP, EIF3G, TPRA1, NSMCE1, NEK9, RPL13, TRIP12, PAFAH1B3,
PSMG2, RDH16, TUG1, SNRPA, RPL28, HLA-A, BRD7, TUT4, RPS8, H4C4, TMED3, CTC1, CYFIP1, NOP53, TULP2, G6PD, MLX, RCBTB2, CTR9, SLC10A3, EIF3F, CNOT8, PROZ, LAPTM4A, MCM3,
ARFGAP3, NUP54, NASP, PRG2, GPR39, CRTC3, ACTR3, CDH20

Set: Pons
A broad mass of chiefly transverse nerve fibers conspicuous on the ventral surface of the brain of man and lower mammals at the anterior end of the medulla oblongata. (BRENDA Tissue and Enzyme Source Ontology, BTO_0001101)
